Organism: Homo sapiens
Source: Gene Ontology annotations
Aspect: biological process
Evidence codes: IEA electronic annotation; ISS sequence or structural similarity

Genes annotated directly (5):
- FBN1 (fibrillin 1): involved in, IEA
- BLOC1S6 (biogenesis of lysosomal organelles complex 1 subunit 6): involved in, IEA
- DGAT2 (diacylglycerol O-acyltransferase 2): involved in, ISS; IEA
- APOE (apolipoprotein E): involved in, IEA
- MIR19B1 (microRNA 19b-1): involved in, ISS

Further genes annotated to more specific terms (59):
ABCA1, ABCA5, ABCA7, ABCG1, ACSL3, ADIPOQ, AGT, AGTR1, APOA1, APOA2, APOA4, APOA5, APOB, APOC1, APOC2, APOC3, APOH, APOM, CD36, CES3, CETP, CIDEB, DGAT1, EHD1, FURIN,
HMOX1, LCAT, LDLR, LDLRAP1, LIPA, LIPC, LIPG, LPCAT3, LPL, MFSD2A, MPO, MSR1, MTTP, NCEH1, PCSK5, PCSK6, PLA2G10, PLA2G2A, PLA2G3, PLA2G5, PLA2G7, PLTP, PNLIP, PNLIPRP1, PNLIPRP2,
PNLIPRP3, PRKACA, PRKACB, PRKACG, SCARB1, SOAT1, SOAT2, VLDLR, ZDHHC8

GO term: regulation of plasma lipoprotein particle levels
Any process involved in the maintenance of internal levels of plasma lipoprotein particles within an organism.
Identifier: GO:0097006
Parent terms: is a regulation of biological process
Child terms with annotated genes: plasma lipoprotein particle remodeling (34); plasma lipoprotein particle assembly (22); plasma lipoprotein particle clearance (26)
